Disease: congenital myopathy
Species: Mus musculus
Database: Alliance of Genome Resources disease annotations
Description: A myopathy that is characterized by hypotonia and weakness, usually present from birth.
Identifier: DOID:0081337
Synonyms: Batten Turner congenital myopathy
Parent terms: is a myopathy
Child terms with annotated genes: congenital myopathy 13 (1); congenital myopathy 25 (1); congenital myopathy 26 (1); congenital myopathy 27 (1); congenital myopathy 28 (1); congenital myopathy 29 (1); Compton-North congenital myopathy (1); congenital myopathy 4A (2); congenital myopathy 6 (10); congenital myopathy 1B (1); congenital myopathy 2B (1); congenital myopathy 2C (1); congenital myopathy 5 (1); congenital myopathy 8 (1); congenital myopathy 9A (1); congenital myopathy 9B (1); congenital myopathy 10B (1); congenital myopathy 14 (1); congenital myopathy 15 (1); congenital myopathy 16 (1); congenital myopathy 17 (1); congenital myopathy 18 (1); congenital myopathy 19 (1); congenital myopathy 20 (1); congenital myopathy 21 (4); congenital myopathy 22A (1); congenital myopathy 22B (1); congenital myopathy 4B (1); congenital myopathy 23 (1); hyaline body myopathy (10); congenital myopathy 10A (1); myotonia congenita (13); nemaline myopathy (27); congenital myopathy 1A (3); congenital structural myopathy (53)
Evidence codes: IEA electronic annotation; TAS traceable author statement

Associated genes (3):
- Ldb3 (LIM domain binding 3): implicated, TAS (Ldb3<tm1Chen>) PMID:11696561
- Selenon (selenoprotein N): implicated via orthology, IEA based on selenon (Dre)
- Hacd1 (3-hydroxyacyl-CoA dehydratase 1): implicated via orthology, IEA based on HACD1 (Hsa)

Further genes annotated to more specific terms (105):
- Cntn1 (contactin 1)
- Pax7 (paired box 7)
- Actrt3 (actin related protein T3)
- Actn2 (actinin alpha 2)
- Dstn (destrin)
- Klhl40 (kelch-like 40)
- Tpm2 (tropomyosin 2, beta)
- Actl7a (actin-like 7a)
- Myh7b (myosin, heavy chain 7B, cardiac muscle, beta)
- Clcn1 (chloride channel, voltage-sensitive 1)
- Dst (dystonin)
- Acta1 (actin alpha 1, skeletal muscle)
- Mtm1 (X-linked myotubular myopathy gene 1)
- Pln (phospholamban)
- Pdlim5 (PDZ and LIM domain 5)
- Mtmr6 (myotubularin related protein 6)
- Mtmr9 (myotubularin related protein 9)
- Hspb2 (heat shock protein family B (small) member 2)
- Bag3 (BCL2-associated athanogene 3)
- Msto1 (misato 1, mitochondrial distribution and morphology regulator)
- Pdlim7 (PDZ and LIM domain 7)
- Map3k20 (mitogen-activated protein kinase kinase kinase 20)
- Stac3 (SH3 and cysteine rich domain 3)
- Myh4 (myosin, heavy polypeptide 4, skeletal muscle)
- Lmod3 (leiomodin 3 (fetal))
- Dnajb5 (DnaJ heat shock protein family (Hsp40) member B5)
- Actl9 (actin-like 9)
- Actl7b (actin-like 7b)
- Actc1 (actin, alpha, cardiac muscle 1)
- Cryab (crystallin, alpha B)
- Acte1 (actin, epsilon 1)
- Kbtbd13 (kelch repeat and BTB (POZ) domain containing 13)
- Ryr1 (ryanodine receptor 1, skeletal muscle)
- Myh1 (myosin, heavy polypeptide 1, skeletal muscle, adult)
- Des (desmin)
- Hspb6 (heat shock protein family B (small) member 6)
- Ttn (titin)
- Tuba4a (tubulin, alpha 4A)
- Myl1 (myosin, light polypeptide 1)
- Flnb (filamin, beta)
- Myh7 (myosin, heavy polypeptide 7, cardiac muscle, beta)
- Myh6 (myosin, heavy polypeptide 6, cardiac muscle, alpha)
- Klhl41 (kelch-like 41)
- Actrt2 (actin-related protein T2)
- Tmod3 (tropomodulin 3)
- Hmgcs1 (3-hydroxy-3-methylglutaryl-Coenzyme A synthase 1)
- Speg (SPEG complex locus)
- Mtmr14 (myotubularin related protein 14)
- Ryr2 (ryanodine receptor 2, cardiac)
- Cryaa (crystallin, alpha A)
- Myh15 (myosin, heavy chain 15)
- Myf6 (myogenic factor 6)
- Mtmr7 (myotubularin related protein 7)
- Flnc (filamin C, gamma)
- Myot (myotilin)
- Myh2 (myosin, heavy polypeptide 2, skeletal muscle, adult)
- Tnnt1 (troponin T1, skeletal, slow)
- Myl2 (myosin, light polypeptide 2, regulatory, cardiac, slow)
- Pacsin3 (protein kinase C and casein kinase substrate in neurons 3)
- Gfer (growth factor, augmenter of liver regeneration)
- Ctns (cystinosis, nephropathic)
- Mx2 (MX dynamin-like GTPase 2)
- Mtmr3 (myotubularin related protein 3)
- Scn4a (sodium channel, voltage-gated, type IV, alpha)
- Mtmr1 (myotubularin related protein 1)
- Myod1 (myogenic differentiation 1)
- Flna (filamin, alpha)
- Ankrd1 (ankyrin repeat domain 1)
- Klhl31 (kelch-like 31)
- Mybpc1 (myosin binding protein C, slow-type)
- Dnajb1 (DnaJ heat shock protein family (Hsp40) member B1)
- Cacna1s (calcium channel, voltage-dependent, L type, alpha 1S subunit)
- Pyroxd1 (pyridine nucleotide-disulphide oxidoreductase domain 1)
- Tpm3 (tropomyosin 3, gamma)
- Neb (nebulin)
- Ky (kyphoscoliosis peptidase)
- Dnajb4 (DnaJ heat shock protein family (Hsp40) member B4)
- Unc45b (unc-45 myosin chaperone B)
- Dnajb13 (DnaJ heat shock protein family (Hsp40) member B13)
- Myh3 (myosin, heavy polypeptide 3, skeletal muscle, embryonic)
- Cfl1 (cofilin 1, non-muscle)
- Tnnt2 (troponin T2, cardiac)
- Hspb8 (heat shock protein family B (small) member 8)
- Col6a2 (collagen, type VI, alpha 2)
- Actrt1 (actin-related protein T1)
- Mtmr4 (myotubularin related protein 4)
- Myh8 (myosin, heavy polypeptide 8, skeletal muscle, perinatal)
- Tnnt3 (troponin T3, skeletal, fast)
- Fxr1 (FMR1 autosomal homolog 1)
- Tnnc2 (troponin C2, fast)
- Dnm2 (dynamin 2)
- Myh13 (myosin, heavy polypeptide 13, skeletal muscle)
- Megf10 (multiple EGF-like-domains 10)
- Bin2 (bridging integrator 2)
- Ryr3 (ryanodine receptor 3)
- Amph (amphiphysin)
- Ccdc78 (coiled-coil domain containing 78)
- Bin1 (bridging integrator 1)
- Mypn (myopalladin)
- Cav3 (caveolin 3)
- Mtmr2 (myotubularin related protein 2)
- Cfl2 (cofilin 2, muscle)
- Jph1 (junctophilin 1)
- Svil (supervillin)
- Myo18b (myosin XVIIIb)
